Kinase: VRK1 (VRK serine/threonine kinase 1)
Organism: Homo sapiens
Source: KEA3, mentha library
Content: binding partners from mentha

Interacting proteins (41):
ATF2, AURKB, COIL, CYP1A1, EGFR, FEN1, FGB, GOLGB1, GTF2E2, H2AX, H2BC10, H2BC21, H3-4, H3C12, H3C13, HSD3B2, JUN, NBN, PLK3, PYM1, RAN, RBM25, RCC1, RNF8, SERPINB5,
SF3B5, SLC38A7, SMIM12, SNRNP27, SNW1, SOX2, SRPK2, TFAP4, TP53, TP53BP1, TRMT1L, USP47, VPS52, VRK1, VRK3, ZBTB42
